PAK7
Homo sapiens, Harmonizome dataset PhosphoSitePlus Substrates of Kinases

p21 protein (Cdc42/Rac)-activated kinase 7. The protein encoded by this gene is a member of the PAK family of Ser/Thr protein kinases. PAK family members are known to be effectors of Rac/Cdc42 GTPases, which have been implicated in the regulation of cytoskeletal dynamics, proliferation, and cell survival signaling. This kinase contains a CDC42/Rac1 interactive binding (CRIB) motif, and has been shown to bind CDC42 in the presence of GTP. This kinase is predominantly expressed in brain. It is capable of promoting neurite outgrowth, and thus may play a role in neurite development. This kinase is associated with microtubule networks and induces microtubule stabilization. The subcellular localization of this kinase is tightly regulated during cell cycle progression. Alternatively spliced transcript variants encoding the same protein have been described. [provided by RefSeq, Jul 2008] (NCBI Entrez Gene Database, 57144)

Link: http://www.ncbi.nlm.nih.gov/gene/57144
Set type: kinase
Association: substrate-kinase associations from low-throughput or high-throughput phosphoproteomics data
Measurement: association by data aggregation

Genes (3):
- BAD (BCL2 associated agonist of cell death)
- GATA1 (GATA binding protein 1)
- PAK5 (p21 (RAC1) activated kinase 5)
